Set: PMC8639975-41598 2021 98792 MOESM3 ESM.xlsx-S1 - MEF2A Interacting proteins-Table S1 List Of 50 MEF2A Interacting Proteins From STRING Database With Confidence Score 0 8 MEF2A
Species: Homo sapiens
Database: Enrichr library Rummagene transcription factors
Study: PMC8639975
Set type: gene sets mined from supplementary tables of open-access papers
Resource: https://rummagene.com/

Genes (51):
- ABL1 (ABL proto-oncogene 1, non-receptor tyrosine kinase)
- AKT1 (AKT serine/threonine kinase 1)
- ASCL1 (achaete-scute family bHLH transcription factor 1)
- BNIP2 (BCL2 interacting protein 2)
- CABIN1 (calcineurin binding protein 1)
- CAMK2A (calcium/calmodulin dependent protein kinase II alpha)
- CAMK2B (calcium/calmodulin dependent protein kinase II beta)
- CAMK2D (calcium/calmodulin dependent protein kinase II delta)
- CAMK2G (calcium/calmodulin dependent protein kinase II gamma)
- CAMK4 (calcium/calmodulin dependent protein kinase IV)
- CDC42 (cell division cycle 42)
- CDH15 (cadherin 15)
- CDH2 (cadherin 2)
- CDON (cell adhesion associated, oncogene regulated)
- CREBBP (CREB binding lysine acetyltransferase)
- CTNNA1 (catenin alpha 1)
- CTNNA2 (catenin alpha 2)
- CTNNB1 (catenin beta 1)
- EP300 (EP300 lysine acetyltransferase)
- ESRRA (estrogen related receptor alpha)
- GRIP1 (glutamate receptor interacting protein 1)
- HDAC4 (histone deacetylase 4)
- HDAC5 (histone deacetylase 5)
- HDAC7 (histone deacetylase 7)
- HDAC9 (histone deacetylase 9)
- JUN (Jun proto-oncogene, AP-1 transcription factor subunit)
- KAT2B (lysine acetyltransferase 2B)
- MAPK11 (mitogen-activated protein kinase 11)
- MAPK12 (mitogen-activated protein kinase 12)
- MAPK13 (mitogen-activated protein kinase 13)
- MAPK14 (mitogen-activated protein kinase 14)
- MAPK7 (mitogen-activated protein kinase 7)
- MEF2C (myocyte enhancer factor 2C)
- MEF2D (myocyte enhancer factor 2D)
- MYF5 (myogenic factor 5)
- MYF6 (myogenic factor 6)
- MYOD1 (myogenic differentiation 1)
- MYOG (myogenin)
- NFATC1 (nuclear factor of activated T cells 1)
- NFATC2 (nuclear factor of activated T cells 2)
- NFATC3 (nuclear factor of activated T cells 3)
- NFATC4 (nuclear factor of activated T cells 4)
- PPARGC1A (PPARG coactivator 1 alpha)
- PPP3CA (protein phosphatase 3 catalytic subunit alpha)
- PPP3CB (protein phosphatase 3 catalytic subunit beta)
- PPP3CC (protein phosphatase 3 catalytic subunit gamma)
- SLC2A14 (solute carrier family 2 member 14)
- SLC2A3 (solute carrier family 2 member 3)
- SPAG9 (sperm associated antigen 9)
- SUMO1 (small ubiquitin like modifier 1)
- TCF3 (transcription factor 3)
